Organism: Canis lupus familiaris
Source: Gene Ontology annotations
Aspect: cellular component
Evidence codes: IBA biological aspect of ancestor; IEA electronic annotation

Genes annotated directly (5):
- A0A8I3NG29: part of, IBA; IEA
- ERCC1 (ERCC excision repair 1, endonuclease non-catalytic subunit): part of, IBA; IEA
- ERCC4 (ERCC excision repair 4, endonuclease catalytic subunit): part of, IEA
- SLX4 (SLX4 structure-specific endonuclease subunit): colocalizes with, IEA
- XRCC1 (X-ray repair cross complementing 1): part of, IEA

GO term: ERCC4-ERCC1 complex
A heterodimeric nucleotide-excision repair complex that has endonuclease activity specific for bubble structures characteristic of certain DNA lesions. The subunits are known as XPF/ERCC4 and ERCC1 in mammals, and Rad1p and Rad10p in S. cerevisiae.
Identifier: GO:0070522
Synonyms: Rad1-Rad10 complex; XPF-ERCC1 complex
Parent terms: is a nucleotide-excision repair complex
